Organism: Homo sapiens
Source: Human Phenotype Ontology gene annotations

Genes with this phenotype in their diseases (1):
- GATM (glycine amidinotransferase): L-Arginine:glycine amidinotransferase deficiency (ORPHA:35704, frequent)

Phenotype: Decreased urine creatinine level
The amount of creatinine in the urine, normalized for urine concentration, is below the lower limit of normal.
Identifier: HP:6000115
Parent terms: is a Abnormal urine metabolite level
